Organism: Xenopus tropicalis
Source: Alliance of Genome Resources disease annotations
Evidence codes: IEA electronic annotation

Associated genes (4):
- mfrp (membrane frizzled-related protein): implicated via orthology, IEA based on MFRP (Hsa)
- myrf (myelin regulatory factor): implicated via orthology, IEA based on MYRF (Hsa)
- prss56 (serine protease 56): implicated via orthology, IEA based on Prss56 (Mmu)
- tmem98 (transmembrane protein 98): implicated via orthology, IEA based on TMEM98 (Hsa), Tmem98 (Mmu)

Disease: nanophthalmos
A microphthalmia that is characterized by a small eye with a short axial length, severe hyperopia, an elevated lens/eye ratio, and a high incidence of angle-closure glaucoma.
Identifier: DOID:0080634
Synonyms: nanophthalmia
Parent terms: is a microphthalmia
